histone H3K18 acetyltransferase activity
Candida albicans SC5314, Gene Ontology annotations

Catalysis of the reaction: acetyl-CoA + histone H3 L-lysine (position 18) = CoA + histone H3 N6-acetyl-L-lysine (position 18).

Identifier: GO:0043993
Synonyms: histone acetylase activity (H3-K18 specific); histone acetyltransferase activity (H3-K18 specific); histone H3-K18 acetyltransferase activity; histone lysine N-acetyltransferase activity (H3-K18 specific)
Parent terms: is a histone H3 acetyltransferase activity
Aspect: molecular function
Evidence codes: IEA electronic annotation

Genes annotated directly (1):
- GCN5 (histone acetyltransferase): enables, IEA
